immune response
Candida tropicalis MYA-3404, Gene Ontology annotations

Any immune system process that functions in the calibrated response of an organism to a potential internal or invasive threat.

Identifier: GO:0006955
Parent terms: is a immune system process; is a response to stimulus
Aspect: biological process
Evidence codes: IEA electronic annotation

Genes annotated directly (1):
- TOA2 (transcription initiation factor IIA subunit gamma): acts upstream of or within, IEA
